Abnormal renal interstitial morphology
Homo sapiens, Human Phenotype Ontology gene annotations

Any structural anomaly of the interstitium of the kidney. The renal interstitium is defined as the intertubular, extraglomerular, extravascular space of the kidney. It is bounded on all sides by tubular and vascular basement membranes and is filled with cells, extracellular matrix, and interstitial fluid.

Identifier: HP:0032581
Parent terms: is a Abnormal renal morphology
Child terms with annotated genes: Abnormal tubulointerstitial morphology (57); Renal interstitial foam cells (1); Renal interstitial inflammation (2); Renal interstitial fibrosis (10)

Genes with this phenotype in their diseases (2):
- DCDC2 (doublecortin domain containing 2): Senior-Boichis syndrome (ORPHA:84081, frequent)
- TMEM67 (transmembrane protein 67): Senior-Boichis syndrome (ORPHA:84081, frequent)

Further genes annotated to more specific terms (64):
BAZ1B, MUC1, UMOD, FOXP3, BSND, IFT140, ALMS1, NPHP3, APOA4, FOXC2, NPHP1, VPS37D, MMUT, GTF2IRD2, GBE1, LAMB2, WDR19, CEP83, TBL2, SLC30A9, PKHD1, TULP3, PSKH1, DPH1, SLC37A4,
PUS3, IFT54, BTNL2, GTF2I, BCS1L, EIF4H, NPHP4, CLCN5, CTNS, IFT122, REN, FAN1, ANTXR1, CPT2, PTPRO, CLCNKB, INVS, GTF2IRD1, ALG5, SLC12A3, NDUFAF6, TMEM270, ELN, METTL27, SLC7A7,
ACP5, MRPL3, STX1A, DPH2, CLIP2, DNAJC30, NCF1, RFC2, OAS2, FKBP6, RPGRIP1L, BUD23, HLA-DRB1, LIMK1
